Organism: Homo sapiens
Source: Harmonizome dataset Pathway Commons Protein-Protein Interactions
Set type: interacting protein
Association: protein-protein associations from low-throughput or high-throughput protein-protein interaction data
Measurement: association by data aggregation

Genes (805):
ABCF1, ABCF3, ACIN1, ACLY, ACTB, ACTL6A, ACTR1A, ACTR2, ADNP, AFG2A, AFG2B, AGO2, AHNAK, AIMP1, AIMP2, AKAP8, ALYREF, ANAPC1, ANAPC2, ANAPC7, ANLN, ANXA11, ANXA2, ANXA7, AP1B1,
AP3B1, APBB1IP, API5, AQR, ARAP1, ARCN1, ARF4, ARF5, ARFGEF2, ARFIP1, ARGLU1, ARHGEF1, ARHGEF2, ARID1A, ATM, ATR, ATRX, AURKA, AURKB, BABAM1, BARD1, BAZ1A, BCAS2, BCL7C, BCLAF1,
BID, BLM, BRCA1, BRD2, BRD4, BRD7, BRD8, BRIX1, BTAF1, BUB1, BUB1B, BUB3, BZW1, BZW2, C1QBP, CAND1, CAPG, CAPRIN1, CAPZA1, CARD10, CCNB1, CCNT1, CCT2, CCT3, CCT4,
CCT5, CCT6A, CCT7, CCT8, CDC16, CDC20, CDC23, CDC27, CDC5L, CDC73, CDK1, CDK12, CDK3, CDK9, CDKN2A, CELF1, CHD1L, CHD3, CHD4, CHD7, CHD8, CHEK1, CHERP, CIRBP, CKAP5,
CLASP1, CLINT1, CLP1, CNBP, CNOT1, CNOT10, CNOT12, CNOT3, COPA, COPB1, COPB2, COPG1, COPG2, COPS3, COPS5, COPS6, CPNE3, CPSF1, CPSF2, CPSF3, CPSF4, CPSF6, CPSF7, CSDE1, CSE1L,
CSK, CSTF3, CTNNA1, CTNND1, CTTN, CUL1, CUL3, CWC15, DAP3, DARS1, DCTN1, DCTN2, DDB1, DDX1, DDX17, DDX19A, DDX19B, DDX21, DDX23, DDX39A, DDX39B, DDX3X, DDX41, DDX42, DDX46,
DDX47, DDX5, DDX6, DECR1, DEPDC7, DHX15, DHX30, DHX58, DHX8, DHX9, DIAPH1, DIAPH3, DICER1, DIDO1, DMAP1, DNAJA1, DNAJC13, DNM1L, DNM2, DOCK1, DOCK2, DOCK5, DOCK8, DPF2, DRG1,
DSP, DTYMK, DYNC1H1, DYNC1LI1, DYNC1LI2, EBNA1BP2, ECT2, EDC4, EEF1A1, EEF1E1, EEFSEC, EFTUD2, EHD1, EHD4, EHMT1, EIF2AK2, EIF2B4, EIF2D, EIF2S1, EIF2S2, EIF2S3, EIF3B, EIF3E, EIF3G, EIF3H,
EIF3I, EIF3L, EIF4A1, EIF4A2, EIF4A3, EIF4G2, EIF5B, EIF6, ELAVL1, ELF2, ELP1, EMG1, ENAH, EPB41L3, EPHX1, EPPK1, EPRS1, EPS8L2, ERAL1, ERCC1, ERCC6L, ETF1, ETV6, EWSR1, EXOC1,
EXOC2, EXOC3, EXOC4, EXOC5, EXOC7, EXOSC10, EXOSC6, FAF1, FANCD2, FANCI, FASN, FCF1, FEN1, FERMT1, FGFBP1, FHOD1, FIP1L1, FUBP1, FUBP3, FUS, FYTTD1, G3BP1, G3BP2, GAPDH, GATAD2A,
GATAD2B, GCN1, GEMIN4, GEMIN6, GGH, GMPS, GNA14, GNAS, GNB3, GOLGB1, GPS2, GSDME, GSPT1, GTF2I, GTF3C1, GTF3C2, GTF3C3, GTF3C4, GTF3C5, GTPBP1, GTPBP10, GTPBP4, GULP1, H1-10, H1-5,
HAUS7, HBS1L, HDAC1, HDAC2, HDLBP, HELLS, HIC2, HIP1R, HIRA, HLTF, HNRNPA0, HNRNPA1, HNRNPA2B1, HNRNPA3, HNRNPAB, HNRNPC, HNRNPD, HNRNPDL, HNRNPF, HNRNPH1, HNRNPH2, HNRNPK, HNRNPL, HNRNPM, HNRNPR,
HNRNPU, HPSE, HSP90AA1, HSP90AB1, HSP90B1, HSPA12A, HSPA1B, HSPA5, HSPA6, HSPA8, HSPA9, HSPB1, HSPD1, HTATSF1, HUWE1, IARS1, IGF2BP2, IK, ILF2, ILF3, ILK, INTS1, INTS12, INTS13, INTS3,
INTS6, INTS8, IPO5, IPO7, IPO9, IQGAP1, ITPK1, KANSL1, KARS1, KDM1A, KHDRBS1, KHSRP, KIF11, KIF21A, KIF27, KIF2C, KIF4A, KIFBP, KMT2D, KNL1, KPNA1, KPNA2, KPNB1, KTI12, LARS1,
LAS1L, LDLRAP1, LENG9, LIMS1, LMNA, LMO7, LRPPRC, LRRC1, LRRC40, LRRC47, LRWD1, LUC7L2, MACF1, MAD1L1, MAGED2, MAGEE2, MAP2K2, MAP2K3, MAP2K4, MAP2K7, MAP7, MARK2, MARS1, MATR3, MBD3,
MDC1, MDM2, MDN1, MED12, MED12L, MED16, MED4, MELK, METTL13, MLH1, MLKL, MORF4L1, MORF4L2, MPP2, MRE11, MRM1, MRPL16, MRPS12, MRPS23, MRPS7, MSH2, MSH6, MTA2, MTA3, MTREX,
MVP, MYBBP1A, MYH9, MYO15B, NACC1, NAT10, NBN, NCAPD2, NCAPG, NCAPH, NCOR1, NCOR2, NDC80, NELFB, NELFCD, NF1, NFIC, NFKB2, NIBAN2, NIPBL, NKRF, NOLC1, NONO, NOP16, NPM1,
NR2C2, NR2F2, NR2F6, NRG1, NSD2, NSF, NSUN5, NUCLEOLIN, NUDC, NUDT21, NUF2, NUP107, NUP153, NUP155, NUP37, NUP93, OLA1, ORC2, ORC3, OXSR1, PABPC1, PABPN1, PAK1, PAK4, PARN,
PARP1, PARP4, PARVA, PARVB, PATL1, PAXIP1, PBRM1, PCBP1, PCBP2, PCF11, PCNT, PDCD6IP, PDLIM7, PELO, PELP1, PFKM, PFKP, PHGDH, PICALM, PIK3R4, PKN2, PKP3, PLEC, PLK1, PLRG1,
PNN, POGZ, POLD1, POLE, POLR1C, POLR2A, POLR2E, POLR3D, POLR3E, PPFIA1, PPM1D, PPP1CA, PPP2R1A, PPP2R1B, PRCC, PRKAG1, PRKDC, PRP4K, PRPF19, PRPF3, PRPF40A, PRPF6, PRPF8, PSMC1, PSMC2,
PSMC3, PSMC4, PSMC5, PSMC6, PSMD1, PSMD11, PSMD12, PSMD13, PSMD2, PSMD3, PSTPIP2, PTBP1, PTBP2, PTBP3, PUF60, PUM1, PUM2, PURA, PWP1, QARS, RACGAP1, RAD18, RAD21, RAD50, RAE1,
RALY, RANBP2, RANGAP1, RARS1, RAVER1, RBBP4, RBBP5, RBBP7, RBM10, RBM14, RBM15, RBM17, RBM39, RBM4, RBM42, RBM45, RBM7, RBMX, RCOR1, RFC2, RFC3, RFC4, RFC5, RFX1, RFX5,
RIF1, RING1, RIOK1, RNF130, RNF17, RNF2, RNF32-DT, ROCK2, RPA1, RPA2, RPA3, RPL12, RPL13, RPL19, RPL22, RPL23, RPL23A, RPL24, RPL27A, RPL3, RPL31, RPL32, RPL35, RPL36, RPL38,
RPL4, RPL5, RPL7A, RPL8, RPLP0, RPS10, RPS11, RPS13, RPS14, RPS15A, RPS17, RPS18, RPS19, RPS19BP1, RPS2, RPS24, RPS25, RPS26, RPS28, RPS29, RPS3, RPS3A, RPS4X, RPS6, RPS6KA4,
RPS6KB2, RPS7, RPS8, RTCB, RUVBL1, RUVBL2, RXRB, SART1, SCAF8, SCRIB, SCYL2, SEC23A, SEC23B, SEC24C, SEC31B, SEH1L, SENP3, SEPTIN7, SEPTIN9, SERBP1, SETX, SF3A1, SF3A2, SF3A3, SF3B1,
SF3B2, SF3B3, SF3B4, SFI1, SFPQ, SHC1, SHOC2, SHROOM3, SIN3A, SMARCA2, SMARCA5, SMARCAD1, SMARCB1, SMARCC1, SMARCC2, SMARCD1, SMARCE1, SMC1A, SMC2, SMC3, SMC4, SMCHD1, SMN2, SNAPC4, SND1,
SNRNP200, SNRNP40, SNRNP70, SNRPA, SNRPA1, SNRPB2, SNRPD1, SNRPD2, SNRPD3, SNRPE, SNUPN, SNW1, SNX12, SNX2, SPEN, SPTAN1, SPTBN1, SQSTM1, SREK1, SRP14, SRP19, SRP54, SRP68, SRP72, SRRM1,
SRRM2, SRSF1, SRSF11, SRSF2, SRSF3, SRSF4, SRSF5, SRSF6, SRSF7, SSB, SSBP1, SSUH2, STAB1, STAG1, STAG2, STAT3, STAU1, STAU2, STK24, STRAP, SUGT1, SUMO1, SUMO2, SUPT16H, SUPV3L1,
SYMPK, SYNCRIP, TAF12, TAF15, TAF5L, TAF9, TANC2, TAOK1, TARDBP, TBL1XR1, TCP1, THAP1, THOC1, THOC2, THRAP3, TIAL1, TLN1, TLN2, TMOD3, TMPO, TNFAIP2, TNPO1, TOE1, TOX4, TPR,
TPX2, TRAP1, TRIM21, TRIM28, TRIP12, TRIP13, TRMT1L, TRRAP, TRUB1, TSEN15, TSEN2, TSEN54, TSG101, TTK, TUBA1C, TUBA3E, TUBA4A, TUBB, TUBB1, TUBB3, TUBB4B, TUBG1, TUBGCP2, TUBGCP3, TUBGCP4,
TUFM, TWF1, U2AF1, U2AF2, U2SURP, UBA5, UBA52, UBC, UBE2M, UBE2N, UBE2Q1, UBE2S, UBL4A, UBN1, UCHL5, UMPS, UNC45A, UPF1, UPF2, USO1, USP10, USP24, USP39, USP48, VASP,
VCP, VIM, VPS33A, VPS33B, VPS36, VPS51, VRK1, WAPL, WDR18, WDR33, WDR5, WIZ, WRNIP1, XAB2, XPO5, XPO6, XRCC6, XRN2, YBX1, YBX3, YEATS4, YLPM1, YTHDC2, YWHAE, YY1,
ZBTB7C, ZC3H14, ZC3HC1, ZNF326, ZNF638

Set: CDKN2AIP
CDKN2A interacting protein.  (NCBI Entrez Gene Database, 55602)
Link: http://www.ncbi.nlm.nih.gov/gene/55602
